sarcoma (part 1 of 2)
Mus musculus, Rat Genome Database disease ontology annotations

A cell type cancer that has material basis in abnormally proliferating cells derives from embryonic mesoderm.

Identifier: DOID:1115
Synonyms: connective and soft tissue neoplasm; sarcomas; tumor of soft tissue and skeleton
Parent terms: is a cell type cancer; is a Connective and Soft Tissue Neoplasms
Child terms with annotated genes: angiosarcoma (22); soft tissue sarcoma (1); bone sarcoma (88); malignant fibrous histiocytoma (4); leiomyosarcoma (18); central nervous system sarcoma (5); breast sarcoma (3); germ cell and embryonal cancer (71); small cell sarcoma (6); fibrosarcoma (16); Ewing sarcoma (15); liposarcoma (9); muscle cancer (72); clear cell sarcoma (1); spindle cell sarcoma (2); carcinosarcoma (3066); alveolar soft part sarcoma (2); uterine corpus sarcoma (1); endometrial stromal tumor (1); synovial sarcoma (11); epithelioid sarcoma (1); dendritic cell sarcoma (1); Kaposi's sarcoma (7); myeloid sarcoma (3); Phyllodes Tumor (17); Experimental Sarcoma (9); undifferentiated sarcoma (5)
Further genes annotated only to more specific terms: 1645
Evidence codes: EXP inferred from experiment; IDA direct assay; IMP mutant phenotype; ISO sequence orthology

Genes annotated directly (384):
- Pik3cd: ISO from ClinVar PMID:25741868
- Bace2: ISO from ClinVar PMID:25741868
- Aldh7a1: ISO from ClinVar PMID:25741868
- Ap5z1: ISO from ClinVar PMID:25741868
- Cfap418: ISO from ClinVar PMID:28492532
- Aprt: ISO from ClinVar PMID:25741868
- Suox: ISO from ClinVar PMID:25741868
- Lig1: ISO from ClinVar PMID:25741868
- Lamc1: ISO from ClinVar PMID:25741868
- Trip11: ISO from ClinVar PMID:25741868
- Mars1: ISO from ClinVar PMID:25741868
- Gpd1l (glycerol-3-phosphate dehydrogenase 1-like): ISO from ClinVar PMID:25741868
- Atrx: ISO PMID:26428317
- Ndufv3: ISO from ClinVar PMID:24033266
- Prepl: ISO from ClinVar PMID:25741868
- Col13a1 (collagen, type XIII, alpha 1): ISO from ClinVar PMID:25741868
- Runx2: ISO from ClinVar PMID:25741868
- Cntn6: ISO from ClinVar PMID:25741868
- Coq8b: ISO from ClinVar PMID:25741868
- Kif1c: ISO from ClinVar PMID:25741868
- Actn4: ISO from ClinVar PMID:25741868
- Dbt: ISO from ClinVar PMID:25741868
- Hspb1: disease progression, ISO PMID:21833720
- Stat3: ISO from ClinVar PMID:28492532
- Nbea (neurobeachin): ISO from ClinVar PMID:25741868
- Ogg1: IMP PMID:16024598
- Grin2b: ISO from ClinVar PMID:25741868
- P3h2: ISO from ClinVar PMID:25741868
- Sil1: ISO from ClinVar PMID:25741868
- Ccl2: ISO PMID:25667449
- Pacs1: ISO from ClinVar PMID:25741868
- Ifng: ISO from CTD PMID:9794839
- Hnrnpu (heterogeneous nuclear ribonucleoprotein U): ISO from ClinVar PMID:28492532
- Flad1: ISO from ClinVar PMID:25741868
- Rb1: ISO from ClinVar PMID:25741868
- Cldn19: ISO from ClinVar PMID:25741868
- Szt2: ISO from ClinVar PMID:25741868
- Pomt1: ISO from ClinVar PMID:18414213
- Tpi1: ISO from ClinVar PMID:25741868
- Gpt2: ISO from ClinVar PMID:25741868
- Prkra: ISO from ClinVar PMID:25741868
- Maml3: ISO from ClinVar; ISO from CTD PMID:24859338
- Tgfb1 (transforming growth factor, beta 1): ISO from ClinVar PMID:25741868
- Dnajb11: ISO from ClinVar PMID:25741868
- Ifih1: ISO from ClinVar PMID:25741868
- Adss2: ISO from ClinVar; ISO PMID:2560335
- Cdin1: ISO from ClinVar PMID:25741868
- Lama2: ISO from ClinVar PMID:12552556
- Alg8: ISO from ClinVar PMID:25741868
- Tgfb3: ISO from ClinVar PMID:25741868
- Xdh: ISO from ClinVar PMID:25741868
- Gys1: ISO from ClinVar PMID:17576681
- Vps45: ISO from ClinVar PMID:25741868
- Gstp1: ISO from CTD PMID:17152492
- Prkg1: ISO from ClinVar PMID:25741868
- Dsg2 (desmoglein 2): ISO from ClinVar PMID:24033266
- Tbxas1: ISO from ClinVar PMID:25741868
- Syne1: ISO from ClinVar PMID:25401298
- Pnpla8: ISO from ClinVar PMID:25741868
- Usp18: ISO from ClinVar PMID:25741868
- Manba: ISO from ClinVar PMID:28492532
- Mme: ISO from ClinVar PMID:25741868
- Hsd17b4: ISO from ClinVar PMID:25741868
- Ncor1: ISO from ClinVar PMID:25741868
- Msh6: ISO from ClinVar PMID:25741868
- Fasn: ISO from ClinVar PMID:25741868
- Pold1 (polymerase (DNA directed), delta 1, catalytic subunit): ISO from ClinVar PMID:25741868
- Atp8b1: ISO from ClinVar PMID:25741868
- Slc17a5: ISO from ClinVar PMID:25741868
- Mrtfa: ISO from ClinVar PMID:28492532
- Nipbl: ISO from ClinVar PMID:25741868
- Tfr2: ISO from ClinVar PMID:25741868
- Fus: ISO from ClinVar; ISO PMID:21658743; ISO PMID:21677541
- Tctn1: ISO from ClinVar PMID:25741868
- Afg2a: ISO from ClinVar PMID:28492532
- Ppib: ISO from ClinVar PMID:25741868
- Notch1: ISO from ClinVar PMID:15472075
- Rab3gap1: ISO from ClinVar PMID:25741868
- Hr: ISO from ClinVar PMID:25741868
- Sord: ISO from ClinVar PMID:25741868
- Wrn: ISO from ClinVar PMID:17576681
- Pdgfrb: ISO from ClinVar PMID:25741868
- Kdr: ISO from ClinVar; ISO PMID:15823121
- Actg1: ISO from ClinVar PMID:24033266
- Tfg: ISO from ClinVar PMID:25741868
- Trp53 (transformation related protein 53): EXP from CTD PMID:19258306; ISO from ClinVar PMID:10411893; ISO from GAD PMID:15118671; 1 more | onset, ISO PMID:21854749 | treatment, ISO PMID:31089155
- Scn11a: ISO from ClinVar PMID:28492532
- Mrpl3: ISO from ClinVar PMID:25741868
- Pex5: ISO from ClinVar PMID:25741868
- Cps1: ISO from ClinVar PMID:25741868
- Aco2: ISO from ClinVar PMID:25741868
- Srebf2: treatment, ISO PMID:31089155
- Frem1: ISO from ClinVar PMID:25741868
- Cdk5rap2 (CDK5 regulatory subunit associated protein 2): ISO from ClinVar PMID:25741868
- Col6a2: ISO from ClinVar PMID:12840783
- Uba1: ISO from ClinVar PMID:25741868
- Ptprt: ISO from ClinVar PMID:25741868
- C2cd3: ISO from ClinVar PMID:25741868
- P2rx2: ISO from ClinVar PMID:24033266
- Snx10 (sorting nexin 10): ISO from ClinVar PMID:25741868
- Dock6: ISO from ClinVar PMID:25741868
- Smarca2: ISO from ClinVar PMID:28492532
- Bmper (BMP-binding endothelial regulator): ISO from ClinVar PMID:28492532
- Col12a1: ISO from ClinVar PMID:25741868
- Snapc4: ISO from ClinVar PMID:25741868
- Pik3ca: ISO from ClinVar; ISO from CTD PMID:20601955
- Flcn (folliculin): ISO from ClinVar PMID:25741868
- Atxn3 (ataxin 3): ISO from ClinVar PMID:25741868
- Dysf: ISO from ClinVar PMID:28492532
- Atad3a: ISO from ClinVar PMID:25741868
- Homer2: ISO from ClinVar PMID:25741868
- Pyroxd1: ISO from ClinVar PMID:25741868
- Med23: ISO from ClinVar PMID:25741868
- Polq: ISO from ClinVar PMID:25741868
- Acot9: ISO from ClinVar PMID:25741868
- Setd2 (SET domain containing 2): ISO from ClinVar PMID:25741868
- Col11a1: ISO from ClinVar PMID:28492532
- Atrn: ISO from ClinVar PMID:25741868
- Cfl2: ISO from ClinVar PMID:28492532
- Mdm2: ISO from ClinVar; ISO PMID:1614537
- Xpc: ISO from ClinVar PMID:18414213
- Jph2: ISO from ClinVar PMID:24033266
- Wdr35: ISO from ClinVar PMID:28492532
- Il17rc: ISO from ClinVar PMID:25741868
- Dock2: ISO from ClinVar PMID:25741868
- Aco1: ISO from ClinVar PMID:25741868
- Chek2 (checkpoint kinase 2): ISO from ClinVar PMID:15145354
- Kcnq4: ISO from ClinVar PMID:24033266
- Sp110: ISO from ClinVar PMID:25741868
- Ftcd: ISO from ClinVar PMID:25741868
- Pten: ISO from ClinVar PMID:17576681
- Pms1: ISO from ClinVar PMID:28492532
- Itch (itchy, E3 ubiquitin protein ligase): ISO from ClinVar PMID:25741868
- Ccnf: ISO from ClinVar PMID:25741868
- Mcl1 (myeloid cell leukemia sequence 1): ISO from CTD PMID:15217956
- Trdn: ISO from ClinVar PMID:24033266
- Kansl1: ISO from ClinVar PMID:25741868
- Fkbp10: ISO from ClinVar PMID:25741868
- Cdc14a: ISO from ClinVar PMID:24033266
- Itga4: ISO from ClinVar PMID:25741868
- Rnaseh2b: ISO from ClinVar PMID:25741868
- C1qc (complement component 1, q subcomponent, C chain): ISO from ClinVar PMID:25741868
- Ldb3: ISO from ClinVar PMID:25741868
- Dld: ISO from ClinVar PMID:25741868
- Sptbn2: ISO from ClinVar PMID:25741868
- Glis2: ISO from ClinVar PMID:25741868
- Nprl3: ISO from ClinVar PMID:25741868
- Gaa (glucosidase, alpha, acid): ISO from ClinVar PMID:11071489
- Ryr2: ISO from ClinVar PMID:24033266
- Vmn2r17: ISO from ClinVar PMID:17576681
- Whrn: ISO from ClinVar PMID:24033266
- Agrn: ISO from ClinVar PMID:25741868
- Itga7: ISO from ClinVar PMID:24033266
- Abca4 (ATP-binding cassette, sub-family A member 4): ISO from ClinVar PMID:10090887
- Cpt1a: ISO from ClinVar PMID:17576681
- Triobp: ISO from ClinVar PMID:25741868
- Dock8: ISO from ClinVar PMID:24033266
- Adk: ISO from ClinVar PMID:28492532
- Lama3: ISO from ClinVar PMID:28492532
- Vps13a (vacuolar protein sorting 13A): ISO from ClinVar PMID:25741868
- Syt2: ISO from ClinVar PMID:25741868
- Drc4: ISO from ClinVar PMID:28492532
- Hspg2: ISO from ClinVar PMID:25741868
- Cd164: ISO from ClinVar PMID:28492532
- P3h1: ISO from ClinVar PMID:25741868
- Trpc6: ISO from ClinVar PMID:28492532
- Cd33: ISO from ClinVar PMID:25741868
- Pgm2: ISO from ClinVar PMID:25741868
- Fat1: ISO from ClinVar PMID:25741868
- Utp4: ISO from ClinVar PMID:28492532
- Vps33b (vacuolar protein sorting 33B): ISO from ClinVar PMID:25741868
- Stac3: ISO from ClinVar PMID:28492532
- B4galnt1: ISO from ClinVar PMID:25741868
- Anks3: ISO from ClinVar PMID:25741868
- Scarb1: ISO from ClinVar PMID:25741868
- Ift81 (intraflagellar transport 81): ISO from ClinVar PMID:25741868
- Fbn2: ISO from ClinVar PMID:25741868
- B3glct: ISO from ClinVar PMID:25741868
- Plekhm2: ISO from ClinVar PMID:28492532
- Ptprs: ISO from ClinVar PMID:25741868
- Tnf: ISO from CTD PMID:15675481
- Col6a3: ISO from ClinVar PMID:24033266
- Ccdc78 (coiled-coil domain containing 78): ISO from ClinVar PMID:28492532
- Nsmf: ISO from ClinVar PMID:25741868
- Ift172: ISO from ClinVar PMID:25741868
- Lrp4: ISO from ClinVar PMID:25741868
- Adamts9: ISO from ClinVar PMID:25741868
- Pdhx: treatment, ISO PMID:31089155
- Col4a2: ISO from ClinVar PMID:25741868
- Ndufv1: ISO from ClinVar PMID:28492532
- Adss1: ISO PMID:2560335
- Clcn2: ISO from ClinVar PMID:25741868
- Trappc11: ISO from ClinVar PMID:25741868
- Pramex1: ISO from CTD PMID:16179254
- Mtrr: ISO from ClinVar PMID:25741868
- Lacc1: ISO from ClinVar PMID:25741868
- Flnc: ISO from ClinVar PMID:23109048
- Dip2c (disco interacting protein 2 homolog C): ISO from ClinVar PMID:25741868
- Usp7: ISO from ClinVar PMID:28492532
- Dnmt3b (DNA methyltransferase 3B): ISO from ClinVar PMID:25741868
- Dctn1: ISO from ClinVar PMID:19506225
- Eif2b2 (eukaryotic translation initiation factor 2B, subunit 2 beta): ISO from ClinVar PMID:25741868
- Zfyve27 (zinc finger, FYVE domain containing 27): ISO from ClinVar PMID:16826525
- Col6a1: ISO from ClinVar PMID:17576681
- Kif26b: ISO from ClinVar PMID:25741868
- Phka2: ISO from ClinVar PMID:17689125
- Smarca4: ISO from ClinVar; ISO from CTD PMID:26343384
- Aip: ISO from ClinVar PMID:22720333
- Ccng1: ISO PMID:27982046 | treatment, ISO PMID:19532136
- Lamb2: ISO from ClinVar PMID:20556798
- Ppp2r3a: ISO from ClinVar PMID:25741868
- Lct: ISO from ClinVar PMID:25741868
- Ercc8: ISO from ClinVar PMID:19894250
- Rpl26: ISO from ClinVar PMID:25741868
- Arfgef2: ISO from ClinVar PMID:25741868
- Kcnab2: ISO from ClinVar PMID:28492532
- Cycs: ISO from ClinVar PMID:25741868
- Dclre1b: ISO from ClinVar PMID:25741868
- Ahdc1: ISO from ClinVar PMID:25741868
- Fmn1: ISO from ClinVar PMID:28492532
- Depdc5: ISO from ClinVar PMID:25741868
- Nfkb2: ISO from ClinVar PMID:24033266
- Pax3: ISO from CTD PMID:24859338
- Trpv4: ISO from ClinVar PMID:25741868
- Fat3: ISO from ClinVar PMID:25741868
- Ankrd26: ISO from ClinVar PMID:25741868
- Mtr: ISO from ClinVar PMID:25741868
- Chd1l (chromodomain helicase DNA binding protein 1-like): ISO from ClinVar PMID:28492532
- Gjb2: ISO from ClinVar PMID:12792423
- Tbc1d8b: ISO from ClinVar PMID:25741868
- Tnxb: ISO from ClinVar PMID:25741868
- Vps13c: ISO from ClinVar PMID:25741868
- Wnk4: ISO from ClinVar PMID:25741868
- Ccdc88c: ISO from ClinVar PMID:18414213
- Ttn: ISO from ClinVar PMID:23861362
- Recql4: ISO from ClinVar PMID:17576681
- Tnni3: ISO from ClinVar PMID:25741868
- Cln3: ISO from ClinVar PMID:25741868
- Dicer1: ISO from ClinVar PMID:25741868
- Atad5: ISO from ClinVar | susceptibility, IMP PMID:21901109
- Gsr: ISO from ClinVar PMID:28492532
- Pigo: ISO from ClinVar PMID:28492532
- Polr3a (polymerase (RNA) III (DNA directed) polypeptide A): ISO from ClinVar PMID:25741868
- Stim1: ISO from ClinVar PMID:25741868
- Tbk1: ISO from ClinVar PMID:25741868
- Cep290: ISO from ClinVar PMID:25741868
- Fbln5: ISO from ClinVar PMID:25741868
- Col4a5: ISO from ClinVar PMID:10094548
- Aars1 (alanyl-tRNA synthetase 1): ISO from ClinVar PMID:25741868
- Knl1: ISO from ClinVar | treatment, ISO PMID:31089155
- Atm: ISO from ClinVar PMID:25741868
- Nt5c3: ISO from ClinVar PMID:25741868
- Alpk3: ISO from ClinVar PMID:28492532
- Taldo1: ISO from ClinVar PMID:25741868
- Ogdh: ISO from ClinVar PMID:28492532
- Rit1: ISO from ClinVar PMID:23765226
- Pex1: ISO from ClinVar PMID:25741868
- Tdp1: ISO from ClinVar PMID:25741868
- Rasgrp2: ISO from ClinVar PMID:19064721
- Cep104: ISO from ClinVar PMID:25741868
- Cox10: ISO from ClinVar PMID:22592081
- Pde10a: ISO from ClinVar PMID:25741868
- Kcnd3 (potassium voltage-gated channel, Shal-related family, member 3): ISO from ClinVar PMID:11310586
- Cubn: ISO from ClinVar PMID:22277662
- Abcd4: ISO from ClinVar PMID:25741868
- Adamts10 (ADAM metallopeptidase with thrombospondin type 1 motif 10): ISO from ClinVar PMID:25741868
- Kif5c: ISO from ClinVar PMID:25741868
- Nf1 (neurofibromin 1): ISO from ClinVar PMID:16944272; ISO from CTD PMID:20601955
- Csde1: ISO from ClinVar PMID:28492532
- Cit (citron): ISO from ClinVar PMID:25741868
- Pot1a (protection of telomeres 1A): ISO from ClinVar PMID:25741868
- Nos1: ISO from ClinVar PMID:25741868
- Tns2: ISO from ClinVar PMID:28492532
- Crispld2: ISO from ClinVar PMID:25741868
- Fat2: ISO from ClinVar PMID:28492532
- Mccc1: ISO from ClinVar PMID:25741868
- Samd11: ISO from ClinVar PMID:25741868
- Egf: ISO from ClinVar PMID:25741868
- Lss: ISO from ClinVar PMID:25741868
- Mfn2: ISO from ClinVar PMID:16043786
- Gucy2c: ISO from ClinVar PMID:25741868
- Nup93 (nucleoporin 93): ISO from ClinVar PMID:25741868
- Tlr7 (toll-like receptor 7): ISO from ClinVar PMID:25741868
- Rbpj: ISO from ClinVar PMID:25741868
- Dnmt1: ISO from ClinVar PMID:25741868
- Anxa11 (annexin A11): ISO from ClinVar PMID:25741868
- Card11: ISO from ClinVar PMID:25741868
- Wnk1: ISO from ClinVar PMID:25741868
- Dync2i2: ISO from ClinVar PMID:28492532
- Pkhd1 (polycystic kidney and hepatic disease 1): ISO from ClinVar PMID:25741868
- Slc6a8: ISO from ClinVar PMID:15154114
- Ca8: ISO from ClinVar PMID:25741868
- Cacna1c: ISO from ClinVar PMID:25741868
- Eif2b3: ISO from ClinVar PMID:25741868
- Lrp5 (low density lipoprotein receptor-related protein 5): ISO from ClinVar PMID:15024691
- Hexa: ISO from ClinVar PMID:16088929
- Pms2: ISO from ClinVar PMID:28492532
- Grhl2: ISO from ClinVar PMID:24033266
- Speg: ISO from ClinVar PMID:25741868
- Ltbp4: ISO from ClinVar PMID:28492532
- Vcl: ISO from ClinVar PMID:25741868
- Nup205: ISO from ClinVar PMID:25741868
- Trp53bp2: ISO from ClinVar PMID:28492532
- Ttc21b: ISO from ClinVar PMID:28492532
- Slc39a13: ISO from ClinVar PMID:28492532
- Ctr9: ISO from ClinVar PMID:28492532
- Sox2: ISO from CTD PMID:26343384
- Sos1: ISO from ClinVar PMID:10675333
- Map3k6 (mitogen-activated protein kinase kinase kinase 6): ISO from ClinVar PMID:25741868
- Aldh18a1: ISO from ClinVar PMID:25741868
- Aebp1: ISO from ClinVar PMID:25741868
- Por: ISO from ClinVar PMID:14758361
- Zfp57: ISO from ClinVar PMID:18414213
- Pigt: ISO from ClinVar PMID:25741868
- Kcnj5: ISO from ClinVar PMID:25741868
- Pole: ISO from ClinVar PMID:25741868
- Sec24d (SEC24 homolog D, COPII coat complex component): ISO from ClinVar PMID:25741868
- Pex6: ISO from ClinVar PMID:25741868
- Pkd1l1 (polycystic kidney disease 1 like 1): ISO from ClinVar PMID:25741868
- Calm1: ISO from ClinVar PMID:28492532
- Csf2: ISO from CTD PMID:11605069
- Ctc1: ISO from ClinVar PMID:25741868
- Tbc1d24: ISO from ClinVar PMID:24033266
- Cep63: ISO from ClinVar PMID:18414213
- Pecam1: IDA PMID:21760628
- Aars2 (alanyl-tRNA synthetase 2, mitochondrial): ISO from ClinVar PMID:25741868
- Myh7b: ISO from ClinVar PMID:28492532
- Dnmt3a: ISO from ClinVar PMID:24614070
- Mocs1: ISO from ClinVar PMID:28492532
- Adcy10: ISO from ClinVar PMID:25741868
- Tnfrsf13b: ISO from ClinVar PMID:17576681
- Foxp1: ISO from ClinVar PMID:25741868
- Col3a1: ISO from ClinVar PMID:25741868
- Mylk: ISO from ClinVar PMID:25741868
- Otof: ISO from ClinVar PMID:16199547
- Hnf1b: ISO from CTD PMID:39887605
- Rnaseh2c: ISO from ClinVar PMID:25500883
- Kdsr (3-ketodihydrosphingosine reductase): ISO from ClinVar PMID:25741868
- Sparc: ISO from ClinVar PMID:25741868
- Cwf19l1: ISO from ClinVar PMID:25741868
- Ptprb: ISO from ClinVar | treatment, ISO PMID:31089155
- Zcchc8: ISO from ClinVar PMID:25741868
- Plod1: ISO from ClinVar PMID:28492532
- Dmd: ISO from ClinVar PMID:18583217
- Met (met proto-oncogene, receptor tyrosine kinase): ISO from ClinVar; ISO PMID:7693339
- Erbin: ISO from ClinVar PMID:25741868
- Cryz: ISO from ClinVar PMID:25741868
- Ptpro (protein tyrosine phosphatase receptor type O): ISO from ClinVar PMID:25741868
- Sptan1: ISO from ClinVar PMID:25741868
- Card14: ISO from ClinVar PMID:25741868
- Itga2b: ISO from ClinVar PMID:25741868
- Gnal: ISO from ClinVar PMID:25741868
- Lhx8: ISO from ClinVar PMID:25741868
- Bbs5: ISO from ClinVar PMID:25741868
- Dpyd (dihydropyrimidine dehydrogenase): ISO from ClinVar PMID:10071185
- Trmu: ISO from ClinVar PMID:25741868
- Dchs1: ISO from ClinVar PMID:28492532
- Pigg: ISO from ClinVar PMID:25741868
- Megf8: ISO from ClinVar PMID:28492532
- Crkl (Crk like proto-oncogene, adaptor protein): ISO from ClinVar PMID:25741868
- Ddhd1: ISO from ClinVar PMID:28492532
- Fyb1: ISO from ClinVar PMID:25741868
- Col5a2: ISO from ClinVar PMID:16199547
- Acvrl1: ISO from ClinVar PMID:25741868
- Mefv: ISO from ClinVar PMID:25741868
- Snx14: ISO from ClinVar PMID:28492532
- Fras1: ISO from ClinVar PMID:25741868
- Zc3h4: ISO from ClinVar PMID:25741868
- Kcnh2: ISO from ClinVar PMID:25741868
- Hk1: ISO from ClinVar PMID:25741868
- Skic3: ISO from ClinVar PMID:25741868
- Dnah11: ISO from ClinVar PMID:25741868
- Lman1 (lectin, mannose-binding, 1): ISO from ClinVar PMID:25741868
- Phyh: ISO from ClinVar PMID:14974078
- Phgdh: ISO from ClinVar PMID:25741868
- Serpinh1: ISO from ClinVar PMID:25741868
- Palb2: ISO from ClinVar PMID:17200668
- Col1a1: ISO from ClinVar PMID:11317364
- Col4a1 (collagen, type IV, alpha 1): ISO from ClinVar PMID:22522439
- Col1a2: ISO from ClinVar PMID:11007540
- Ubr4: ISO from ClinVar PMID:25741868
- Ampd2 (adenosine monophosphate deaminase 2): ISO from ClinVar PMID:25741868
- Eogt: ISO from ClinVar PMID:25741868
- Lama5: ISO from ClinVar PMID:25741868

Genes annotated directly: ISO from ClinVar (5118):
1110059E24Rik 1500009L16Rik 1600014C10Rik 1700025G04Rik 1700030K09Rik 1700034E13Rik 2310011J03Rik 2310022A10Rik 2310022B05Rik 2510002D24Rik 2510039O18Rik 2610008E11Rik 2610524H06Rik 2700049A03Rik 2900026A02Rik 3110009E18Rik 4833420G17Rik 4930453N24Rik 4930503L19Rik 4930579F01Rik 4933427D14Rik 5031439G07Rik 5730409E04Rik 6430548M08Rik 9430015G10Rik
9930012K11Rik A430005L14Rik A530016L24Rik Aaas Aacs Aagab Aak1 Aar2 Aasdh Aass Aatf Abat Abca2 Abca3 Abca6 Abca7 Abca8b Abca9 Abcb10 Abcb4 Abcb5 Abcb6 Abcb9 Abcc1 Abcc3
Abcc6 Abcc9 Abcf1 Abcg1 Abcg2 Abhd10 Abhd12 Abhd12b Abhd14b Abhd17b Abhd18 Abi2 Abi3bp Abl1 Abl2 Ablim1 Ablim2 Ablim3 Abr Abtb2 Abtb3 Acaa2 Acaca Acacb Acad10
Acad9 Acap1 Acap3 Acat1 Acat2 Acer3 Acly Acot11 Acot12 Acox1 Acox2 Acp6 Acrbp Acsbg1 Acsf3 Acsl3 Acsl5 Acsl6 Acsm5 Acss3 Actg2 Actl6a Actn1 Actr1a Actr3b
Actr5 Acvr1b Acvr2a Acvr2b Acyp2 Adam11 Adam19 Adam21 Adam33 Adam9 Adamts1 Adamts13 Adamts14 Adamts15 Adamts16 Adamts18 Adamts19 Adamts2 Adamts5 Adamts6 Adamts7 Adamts8 Adamtsl1 Adamtsl3 Adap1
Adap2 Adar Adarb1 Adarb2 Adck1 Adck2 Adcy1 Adcy2 Adcy3 Adcy4 Adcy7 Adcyap1 Adcyap1r1 Add3 Adgb Adgra2 Adgra3 Adgrb1 Adgrb2 Adgrb3 Adgrd1 Adgre1 Adgre5 Adgrf1 Adgrf5
Adgrg1 Adgrg4 Adgrg6 Adgrl2 Adgrl3 Adgrl4 Adgrv1 Adh5 Adig Adipor1 Adipor2 Adnp2 Adpgk Adprhl1 Adprs Adsl Aen Afap1l1 Afdn Aff1 Aff2 Aff3 Aff4 Aftph Agap1
Agap2 Agap3 Agbl1 Agbl5 Ager Agk Agmo Ago2 Ago3 Agpat3 Agr3 Agtpbp1 Ahctf1 Ahi1 Ahr Aida Aif1l Aifm2 Aifm3 Aimp1 Aire Ajap1 Ak2 Ak3 Ak9
Akap1 Akap10 Akap11 Akap12 Akap13 Akap17b Akap6 Akap8 Akap9 Akip1 Akirin2 Akna Akr1a1 Akr1e1 Akr7a5 Akt1 Akt2 Alad Alb Aldh16a1 Aldh1a1 Aldh1l1 Aldh3b1 Aldh4a1 Aldh5a1
Aldh9a1 Alg12 Alg13 Alg6 Alg9 Alkbh2 Alkbh3 Alkbh8 Alms1 Alox5 Alox8 Alpl Als2 Als2cl Ambp Ambra1 Amfr Amigo2 Ammecr1l Ampd3 Amph Amz1 Anapc1 Anapc4 Angpt1
Ank Ank1 Ank2 Ank3 Ankar Ankdd1b Ankfn1 Ankk1 Ankle2 Ankmy1 Ankrd11 Ankrd13a Ankrd13c Ankrd16 Ankrd17 Ankrd22 Ankrd24 Ankrd27 Ankrd33 Ankrd42 Ankrd44 Ankrd48 Ankrd6 Anks1b Ankzf1
Ano1 Ano10 Ano3 Ano5 Ano8 Ano9 Anp32b Anp32e Anpep Antxr2 Anxa1 Anxa10 Anxa13 Anxa2 Anxa4 Anxa5 Anxa6 Aoc2 Aoc3 Aopep Aox1 Ap1b1 Ap1m1 Ap1s3 Ap2a1
Ap2b1 Ap3b1 Ap3d1 Ap5m1 Apaf1 Apba2 Apbb1 Apbb1ip Apbb3 Apc Apc2 Apex2 Aph1b Api5 Aplp1 Aplp2 Apoa2 Apobr Apoc1 Apoe Apoh Apol9a Apold1 App Appbp2
Appl1 Aptx Aqp9 Ar Arap1 Arap2 Arap3 Arcn1 Arf6 Arfgap3 Arfgef1 Arfgef3 Arfrp1 Arhgap10 Arhgap17 Arhgap18 Arhgap21 Arhgap23 Arhgap25 Arhgap26 Arhgap27 Arhgap30 Arhgap31 Arhgap32 Arhgap4
Arhgap42 Arhgap45 Arhgap5 Arhgap9 Arhgdia Arhgef1 Arhgef10l Arhgef12 Arhgef17 Arhgef18 Arhgef2 Arhgef28 Arhgef3 Arhgef37 Arhgef4 Arhgef5 Arhgef7 Arid1a Arid1b Arid2 Arid4a Arid4b Arid5b Arih2 Ark2c
Ark2n Arl14ep Arl2bp Arl4d Arl5b Arl6ip6 Arl8b Arln Armc1 Armc10 Armc3 Armc6 Armc8 Armc9 Armcx4 Armh1 Armh3 Armh4 Arnt Arnt2 Arpc2 Arpp19 Arpp21 Arrb1 Arrdc1
Arrdc5 Arsa Arsk Art5 Arvcf Asah1 Asap1 Asap2 Asap3 Asb1 Asb2 Asb9 Ascc2 Ascc3 Ascl1 Asgr1 Asgr2 Ash1l Ash2l Asic1 Asic3 Asl Asmt Asnsd1 Aspm
Astn2 Asxl2 Atad2 Atad2b Atf2 Atf6 Atf6b Atf7ip2 Atg13 Atg16l1 Atg2a Atg9a Atg9b Atl1 Atl2 Atp10a Atp10b Atp10d Atp11b Atp11c Atp12a Atp13a3 Atp13a4 Atp1a2 Atp1b1
Atp1b3 Atp1b4 Atp2a2 Atp2b1 Atp2b3 Atp2c1 Atp5f1b Atp5f1d Atp5me Atp5po Atp6v0a2 Atp6v0d2 Atp6v0e Atp6v1b2 Atp6v1c1 Atp6v1c2 Atp6v1e1 Atp6v1g1 Atp6v1h Atp7a Atp8b2 Atp8b3 Atp8b4 Atp9a Atp9b
Atpsckmt Atr Atxn1 Atxn10 Atxn2 Atxn2l Atxn7 Atxn7l1 AU021092 Auh Aup1 Aurkaip1 Aven Axdnd1 Axl Azi2 Azin2 B4galnt2 B4galnt3 B4galnt4 B4galt2 B4galt7 Babam1 Bach1 Bach2
Bag6 Bahcc1 Baiap2 Baiap2l2 Baiap3 Bard1 Batf2 Baz1a Baz2a Bbs1 Bbs4 Bbs7 Bbx BC004004 BC016579 BC034090 Bcar1 Bcar3 Bcas1 Bcas3 Bcat2 Bckdha Bckdhb Bcl11b Bcl2l11
Bcl2l12 Bcl2l13 Bcl6b Bcl7a Bcl7b Bclaf1 Bclaf3 Bco1 Bcorl1 Bcr Bdkrb2 Bdp1 Becn1 Begain Bend7 Best3 Bex4 Bfar Bhmt2 Bicc1 Bicd1 Bicdl1 Bicra Bicral Birc6
Bkgd Blm Blnk Bltp1 Bltp3a Bltp3b Bmal1 Bmal2 Bmp2k Bmp7 Bmpr1b Bmpr2 Bms1 Bnc2 Bnip1 Bod1 Bod1l Bok Boll Borcs5 Bpgm Bphl Bpi Bpifa1 Bpifa3
Bpifb4 Bptf Braf Brat1 Brca1 Brcc3 Brd10 Brd3 Brd9 Brf1 Brip1 Brme1 Brms1l Brsk1 Brsk2 Brwd1 Brwd3 Bsg Bsn Bst1 Btaf1 Btbd1 Btbd10 Btbd2 Btbd7
Btbd9 Btc Btf3 Btg1 Btn2a2 Btnl1 Bub1b Bud23 C1ql2 C1ql3 C1rl C1s1 C2 C2cd2 C2cd2l C5ar1 C87436 C9orf72 Ca12 Ca13 Ca3 Ca9 Cab39 Cabcoco1 Cabin1
Cables1 Cables2 Cabp1 Cabyr Cacfd1 Cacna1a Cacna1b Cacna1d Cacna1e Cacna1g Cacna1h Cacna2d1 Cacna2d3 Cacnb2 Cacng1 Cacul1 Cad Cadm2 Cadps2 Calcoco2 Calcr Calm2 Calu Camk1d Camk4
Camkk2 Camkmt Camsap1 Camsap3 Camta1 Cand2 Canx Cap1 Capg Capn1 Capn10 Capn12 Capn2 Capn3 Caprin1 Caprin2 Caps2 Capzb Card19 Card9 Carhsp1 Carmil1 Carns1 Cask Caskin1
Casp12 Casp2 Casp6 Cast Casz1 Cat Catsper4 Catsperd Catspere2 Catsperg1 Catsperq Cav1 Cbl Cblb Cbx7 Cc2d1a Ccar1 Ccdc106 Ccdc117 Ccdc12 Ccdc125 Ccdc13 Ccdc136 Ccdc137 Ccdc14
Ccdc146 Ccdc149 Ccdc15 Ccdc150 Ccdc152 Ccdc154 Ccdc157 Ccdc159 Ccdc167 Ccdc171 Ccdc174 Ccdc178 Ccdc18 Ccdc191 Ccdc24 Ccdc3 Ccdc34 Ccdc40 Ccdc50 Ccdc63 Ccdc73 Ccdc77 Ccdc7a Ccdc81 Ccdc85a
Ccdc85c Ccdc88b Ccdc9 Ccdc91 Ccdc93 Cchcr1 Ccl11 Ccl9 Ccm2 Ccnb1ip1 Ccng2 Ccnh Ccnjl Ccp110 Ccsap Ccser2 Cct4 Cct5 Cct6b Ccz1 Cd101 Cd109 Cd180 Cd200 Cd200r1
Cd276 Cd2bp2 Cd36 Cd40 Cd47 Cd59b Cd7 Cd72 Cd74 Cd82 Cd83 Cd99 Cdan1 Cdc16 Cdc23 Cdc25b Cdc25c Cdc26 Cdc27 Cdc40 Cdc42 Cdc42bpa Cdc42ep3 Cdc5l Cdc6
Cdc7 Cdc73 Cdca2 Cdca7l Cdca8 Cdh11 Cdh13 Cdh15 Cdh20 Cdh24 Cdh26 Cdh4 Cdh9 Cdhr2 Cdipt Cdk1 Cdk10 Cdk11b Cdk12 Cdk18 Cdk19 Cdk20 Cdk2ap1 Cdk5rap1 Cdk8
Cdkal1 Cdkl2 Cdkl3 Cdnf Cdo1 Cdr2 Cdt1 Ceacam19 Ceacam20 Cecr2 Cela2a Celf1 Celf2 Celf4 Celf5 Celsr3 Cemip2 Cenatac Cenpc1 Cenpe Cenpf Cenph Cenpq Cenpv Cenpw
Cenpx Cep112 Cep120 Cep131 Cep15 Cep152 Cep162 Cep164 Cep170 Cep170b Cep192 Cep250 Cep295 Cep350 Cep57l1 Cep83 Cep85 Cep85l Cep89 Cept1 Cerk Cers3 Cers4 Cers5 Cers6
Cert1 Ces1d Ces2h Ces3b Cetn2 Cfap100 Cfap126 Cfap161 Cfap210 Cfap251 Cfap43 Cfap46 Cfap53 Cfap58 Cfap91 Cfdp1 Cfhr4 Cga Chaf1a Chaf1b Chchd1 Chd1 Chd2 Chd3 Chd4
Chd5 Chd6 Chd7 Chd8 Chd9 Chfr Chic1 Chid1 Chp1 Chrd Chrdl2 Chrna10 Chrna2 Chrna3 Chst10 Chtf18 Ciao2a Cic Ciita Cimap1d Cimap3 Cip2a Cited2 Ciz1 Clasp1
Clasp2 Clasrp Clcn5 Clcn6 Clcn7 Cldn7 Clec10a Clec16a Clec2h Clec4e Clec4n Clgn Clic1 Clic4 Clip1 Clk2 Clmn Cln6 Cln8 Clptm1 Clpx Clstn2 Cltc Clvs1 Cmc1
Cmpk1 Cmtm5 Cmtm6 Cmtm7 Cmya5 Cnbd1 Cnbd2 Cnih2 Cnksr1 Cnksr2 Cnksr3 Cnmd Cnn2 Cnnm4 Cnot1 Cnot10 Cnot2 Cnot4 Cnot6 Cnot6l Cnot8 Cnot9 Cnst Cntd1 Cntln
Cntn5 Cntnap1 Cntnap3 Cntnap4 Cntrl Cntrob Coa6 Cobl Cog1 Cog2 Cog3 Cog5 Cog6 Cog8 Coil Col11a2 Col14a1 Col15a1 Col16a1 Col18a1 Col19a1 Col25a1 Col28a1 Col4a4 Col5a1
Col5a3 Col6a5 Col7a1 Col9a3 Colec12 Colgalt1 Commd10 Commd6 Commd7 Cop1 Copb2 Cops2 Cops3 Cops4 Copz2 Coq10b Coq5 Coq6 Coro1b Coro1c Coro2a Coro6 Cox20 Cox6b2 Cox7a2
Cpap Cpb2 Cpe Cpeb1 Cped1 Cplane1 Cplx1 Cpne1 Cpne3 Cpne5 Cpped1 Cpsf1 Cpsf2 Cpsf3 Cpsf6 Cpsf7 Cptp Cpvl Cpxm1 Cpxm2 Cpz Cracr2a Cracr2b Cradd Creb1
Creb3 Creb5 Crebbp Creld1 Creld2 Crem Crip2 Crispld1 Crocc Crtc1 Cry1 Cry2 Crybg1 Crybg2 Crybg3 Cse1l Csf1 Csf1r Csf2ra Csf2rb2 Csmd1 Csmd2 Csmd3 Csnk1g2 Cspp1
Csrnp3 Csrp1 Ctdp1 Ctdsp1 Ctdsp2 Ctdspl2 Cth Cthrc1 Ctif Ctnnal1 Ctnnb1 Ctnnbl1 Ctnnd2 Ctps1 Ctsb Ctsz Cttn Cttnbp2 Cttnbp2nl Ctu2 Ctxn2 Cul1 Cul4a Cul4b Cul5
Cul7 Cul9 Cux1 Cux2 Cwc15 Cwc22 Cwc25 Cwf19l2 Cyb561d1 Cyb5b Cyb5r1 Cyb5r3 Cyfip1 Cyp26c1 Cyp27a1 Cyp2d22 Cyp39a1 Cyp4v3 Cyp51 Cyren Cyria Cytip D130043K22Rik D16Ertd472e D5Ertd579e
D630003M21Rik Dab2 Dab2ip Dact1 Daglb Dapk1 Dbf4 Dbnl Dbp Dcaf12 Dcaf15 Dcaf17 Dcaf4 Dcaf7 Dcakd Dcbld1 Dcbld2 Dcc Dcdc2a Dcdc5 Dchs2 Dck Dclre1c Dcp2 Dcst2
Dctn2 Dctn5 Dcun1d1 Ddb1 Ddias Ddit3 Ddost Ddr1 Ddr2 Ddrgk1 Ddx1 Ddx10 Ddx18 Ddx20 Ddx31 Ddx39a Ddx3x Ddx4 Ddx41 Ddx42 Ddx43 Ddx46 Ddx5 Ddx50 Ddx54
